Organism: Homo sapiens
Source: miEAA, miRWalk GO mature

microRNAs (291):
hsa-let-7a-3p hsa-let-7a-5p hsa-let-7b-5p hsa-let-7c-5p hsa-let-7d-5p hsa-let-7e-5p hsa-let-7f-1-3p hsa-let-7f-2-3p hsa-let-7f-5p hsa-let-7g-5p hsa-miR-1-3p hsa-miR-100-5p hsa-miR-101-3p hsa-miR-103a-2-5p hsa-miR-103a-3p hsa-miR-106a-5p hsa-miR-106b-3p hsa-miR-106b-5p hsa-miR-107 hsa-miR-10a-3p hsa-miR-10a-5p hsa-miR-10b-5p hsa-miR-1180-3p hsa-miR-122-5p hsa-miR-1225-3p
hsa-miR-1226-3p hsa-miR-1227-3p hsa-miR-1229-3p hsa-miR-124-3p hsa-miR-125a-3p hsa-miR-125a-5p hsa-miR-125b-5p hsa-miR-126-3p hsa-miR-1260b hsa-miR-1268a hsa-miR-1270 hsa-miR-128-3p hsa-miR-1285-3p hsa-miR-129-2-3p hsa-miR-129-5p hsa-miR-1296-5p hsa-miR-1301-3p hsa-miR-1303 hsa-miR-130a-3p hsa-miR-130b-3p hsa-miR-130b-5p hsa-miR-132-3p hsa-miR-133a-3p hsa-miR-133b hsa-miR-136-5p
hsa-miR-138-5p hsa-miR-140-3p hsa-miR-141-3p hsa-miR-142-3p hsa-miR-143-3p hsa-miR-145-5p hsa-miR-146a-5p hsa-miR-146b-5p hsa-miR-147b-3p hsa-miR-148a-3p hsa-miR-148b-3p hsa-miR-148b-5p hsa-miR-149-5p hsa-miR-150-5p hsa-miR-151a-3p hsa-miR-151a-5p hsa-miR-152-3p hsa-miR-153-3p hsa-miR-155-5p hsa-miR-15a-3p hsa-miR-15a-5p hsa-miR-15b-5p hsa-miR-16-5p hsa-miR-17-3p hsa-miR-17-5p
hsa-miR-181a-5p hsa-miR-181b-5p hsa-miR-181c-5p hsa-miR-181d-5p hsa-miR-182-5p hsa-miR-183-5p hsa-miR-185-3p hsa-miR-185-5p hsa-miR-186-3p hsa-miR-186-5p hsa-miR-18a-3p hsa-miR-18a-5p hsa-miR-1908-5p hsa-miR-191-3p hsa-miR-191-5p hsa-miR-1914-3p hsa-miR-1914-5p hsa-miR-192-5p hsa-miR-193a-3p hsa-miR-193b-3p hsa-miR-194-5p hsa-miR-195-5p hsa-miR-196a-5p hsa-miR-196b-5p hsa-miR-197-3p
hsa-miR-199a-3p hsa-miR-199a-5p hsa-miR-19a-3p hsa-miR-19b-1-5p hsa-miR-19b-3p hsa-miR-200a-3p hsa-miR-200b-3p hsa-miR-200c-3p hsa-miR-203a-3p hsa-miR-204-5p hsa-miR-205-5p hsa-miR-20a-3p hsa-miR-20a-5p hsa-miR-21-5p hsa-miR-210-3p hsa-miR-2110 hsa-miR-214-3p hsa-miR-215-5p hsa-miR-217-5p hsa-miR-218-5p hsa-miR-22-3p hsa-miR-22-5p hsa-miR-221-3p hsa-miR-222-3p hsa-miR-224-5p
hsa-miR-23a-3p hsa-miR-23b-3p hsa-miR-24-2-5p hsa-miR-24-3p hsa-miR-25-3p hsa-miR-26a-5p hsa-miR-26b-5p hsa-miR-27a-3p hsa-miR-27b-3p hsa-miR-28-3p hsa-miR-28-5p hsa-miR-296-3p hsa-miR-296-5p hsa-miR-299-3p hsa-miR-29a-3p hsa-miR-29b-2-5p hsa-miR-29b-3p hsa-miR-29c-3p hsa-miR-301a-3p hsa-miR-301b-3p hsa-miR-302d-3p hsa-miR-30a-3p hsa-miR-30a-5p hsa-miR-30b-5p hsa-miR-30c-2-3p
hsa-miR-30c-5p hsa-miR-30d-5p hsa-miR-30e-3p hsa-miR-30e-5p hsa-mir-31 hsa-miR-31-3p hsa-miR-31-5p hsa-miR-3176 hsa-miR-32-5p hsa-miR-320a-3p hsa-miR-320b hsa-miR-320c hsa-miR-320e hsa-miR-324-3p hsa-miR-324-5p hsa-miR-326 hsa-miR-328-3p hsa-miR-330-5p hsa-miR-331-3p hsa-miR-335-5p hsa-miR-339-3p hsa-miR-339-5p hsa-miR-33a-5p hsa-miR-340-3p hsa-miR-340-5p
hsa-miR-342-3p hsa-miR-342-5p hsa-miR-346 hsa-miR-34a-5p hsa-miR-34b-3p hsa-miR-34b-5p hsa-miR-34c-5p hsa-miR-361-3p hsa-miR-361-5p hsa-miR-3615 hsa-miR-3619-5p hsa-miR-3622a-3p hsa-miR-365a-3p hsa-miR-3679-3p hsa-miR-370-3p hsa-miR-372-3p hsa-miR-373-3p hsa-miR-374b-5p hsa-miR-375-3p hsa-miR-376a-3p hsa-miR-376a-5p hsa-miR-377-3p hsa-miR-378a-3p hsa-miR-378a-5p hsa-miR-380-5p
hsa-miR-383-5p hsa-miR-421 hsa-miR-423-3p hsa-miR-423-5p hsa-miR-424-5p hsa-miR-425-3p hsa-miR-425-5p hsa-miR-429 hsa-miR-4326 hsa-miR-449a hsa-miR-451a hsa-miR-454-3p hsa-miR-455-3p hsa-miR-483-3p hsa-miR-483-5p hsa-miR-484 hsa-miR-485-5p hsa-miR-489-3p hsa-mir-491 hsa-miR-491-5p hsa-miR-497-5p hsa-miR-500a-3p hsa-miR-501-3p hsa-miR-501-5p hsa-miR-502-3p
hsa-miR-503-5p hsa-miR-504-5p hsa-miR-505-3p hsa-miR-505-5p hsa-miR-506-3p hsa-miR-512-5p hsa-miR-513a-3p hsa-miR-518a-5p hsa-miR-522-3p hsa-miR-532-3p hsa-miR-532-5p hsa-miR-548b-3p hsa-miR-559 hsa-miR-562 hsa-miR-582-5p hsa-miR-589-3p hsa-miR-589-5p hsa-miR-590-3p hsa-miR-598-3p hsa-miR-605-5p hsa-miR-608 hsa-miR-612 hsa-miR-615-3p hsa-miR-616-5p hsa-miR-620
hsa-miR-622 hsa-miR-624-3p hsa-miR-628-5p hsa-miR-629-3p hsa-miR-630 hsa-miR-652-3p hsa-miR-659-3p hsa-miR-661 hsa-miR-663a hsa-miR-671-3p hsa-miR-671-5p hsa-miR-7-5p hsa-miR-708-5p hsa-miR-744-5p hsa-miR-760 hsa-miR-766-3p hsa-miR-769-3p hsa-miR-769-5p hsa-miR-874-3p hsa-miR-876-3p hsa-miR-877-3p hsa-miR-877-5p hsa-miR-887-3p hsa-miR-892b hsa-miR-9-5p
hsa-miR-92a-1-5p hsa-miR-92a-3p hsa-miR-92b-3p hsa-miR-92b-5p hsa-miR-93-3p hsa-miR-93-5p hsa-miR-935 hsa-miR-937-3p hsa-miR-940 hsa-miR-941 hsa-miR-942-5p hsa-miR-96-5p hsa-miR-98-5p hsa-miR-99a-3p hsa-miR-99a-5p hsa-miR-99b-5p

microRNA set: GO0005739 mitochondrion
